Compounds and their targets, Probes & Drugs
Organism: Homo sapiens
Each line gives the genes, then the name.

DAGLA (covalent; biochemical pActivity 7.44; cellular pActivity 7.44) -> PD170311
DAGLA (covalent; biochemical pActivity 7.7; cellular pActivity 7.7); ABHD6 (biochemical pActivity 6.8) -> PD137157
DAGLA (covalent; biochemical pActivity 7.7; cellular pActivity 7.7); DAGLB (cellular pActivity 4.7) -> PD137145
DAGLA (covalent; biochemical pActivity 7.9; cellular pActivity 7.9) -> PD137154
DAGLA (covalent; biochemical pActivity 7.9; cellular pActivity 7.9); ABHD6 (biochemical pActivity 7.4) -> PD137151
DAGLA (covalent; biochemical pActivity 8.6; cellular pActivity 8.6); ABHD6 (biochemical pActivity 7.7); DAGLB (cellular pActivity 7.9) -> PD137146
DAGLA (covalent; biochemical pActivity 9.0; cellular pActivity 9.0); ABHD6 (biochemical pActivity 7.6) -> PD137144
DAGLA (covalent; biochemical pActivity 9.1; cellular pActivity 9.1) -> PD137148
DAGLA (inhibitor; biochemical pActivity 8.2; cellular pActivity 8.5); DAGLB (inhibitor; biochemical pActivity 8.1) -> LEI105
DAGLA (inhibitor; biochemical pActivity 8.2; cellular pActivity 9.3); DAGLB (inhibitor; biochemical pActivity 8.1; cellular pActivity 8.35); ABHD6 (biochemical pActivity 8.44) -> DO34
DAGLA (inhibitor; covalent; biochemical pActivity 5.64; cellular pActivity 6.9); DAGLB (inhibitor; biochemical pActivity 7.24; cellular pActivity 7.25); ABHD6 (inhibitor; biochemical pActivity 7.8) -> KT109
DAGLB (cellular pActivity 7.15); DAGLA (cellular pActivity 6.9); ABHD6 (covalent) -> KT172
DAGLB (inhibitor) -> HT-01
DAO (biochemical pActivity 4.58) -> Pyrrole-2-Carboxylate
DAO (biochemical pActivity 4.65); LCK (biochemical pActivity 6.58); FYN (biochemical pActivity 6.16) -> PD218448
DAO (biochemical pActivity 4.84) -> PRL3-CNNM4 PPI-IN-1
DAO (biochemical pActivity 4.88); PARK7 (inhibitor; covalent) -> PD194989
DAO (biochemical pActivity 5.58) -> PD241396
DAO (biochemical pActivity 6.05); HCAR2 (biochemical pActivity 6.34; cellular pActivity 6.83) -> AS057278
DAO (biochemical pActivity 6.14) -> PD210222
DAO (biochemical pActivity 6.22) -> PD241387
DAO (biochemical pActivity 6.38) -> Benzo[d]isoxazol-3-ol
DAO (biochemical pActivity 6.5); LOX (biochemical pActivity 6.1); LOXL2 (covalent; biochemical pActivity 7.7; cellular pActivity 7.7) -> PD170588
DAO (biochemical pActivity 6.92) -> DAAO inhibitor-1
DAO (biochemical pActivity 7.33; cellular pActivity 6.03) -> PD218731
DAO (biochemical pActivity 7.3; cellular pActivity 7.26) -> CHEMBL3613921
DAO (biochemical pActivity 7.46; cellular pActivity 8.05) -> SEP-227900
DAO (biochemical pActivity 7.6; cellular pActivity 6.83) -> D-Amino Acid Oxidase Inhibitor
DAO (biochemical pActivity 7.75) -> CBIO
DAO (inhibitor; biochemical pActivity 7.72; cellular pActivity 7.57) -> LUVADAXISTAT
DAP (biochemical pActivity 4.07) -> WAY-299941
DAPA (biochemical pActivity 4.8); ICLR (inhibitor; covalent) -> Glyoxylic acid
DAPA (inhibitor; covalent; biochemical pActivity 4.58) -> PD193627
DAPE (biochemical pActivity 4.11); AMPC (biochemical pActivity 5.3) -> Thiophene boronic acid
DAPF (inhibitor; covalent) -> PD193337
DAPK1 (biochemical pActivity 6.2) -> DAPK1-IN-1
DAPK3 (biochemical pActivity 6.8) -> PD228749
DAPK3 (biochemical pActivity 6.92); PIM1 (biochemical pActivity 5.19); PIM3 (biochemical pActivity 5.97) -> HS148
DAPK3 (inhibitor; biochemical pActivity 6.6) -> DAPK inhibitor 13
DBH (biochemical pActivity 4.24); BLANDM-1 (biochemical pActivity 4.2) -> PD218668
